GO term: dynein complex
Species: Rattus norvegicus
Database: Gene Ontology annotations
Description: Any of several large complexes that contain two or three dynein heavy chains and several light chains, and have microtubule motor activity.
Identifier: GO:0030286
Parent terms: is a microtubule associated complex; is a catalytic complex
Child terms with annotated genes: axonemal dynein complex (21); cytoplasmic dynein complex (24)
Aspect: cellular component
Evidence codes: IBA biological aspect of ancestor; IDA direct assay; IEA electronic annotation; ISO sequence orthology

Genes annotated directly (2):
- Dynll1 (dynein light chain LC8-type 1): part of, IEA; ISO
- Disc1 (DISC1 scaffold protein): part of, IDA PMID:16299498

Genes annotated directly: part of, IEA (12):
- Dnah10 (dynein, axonemal, heavy chain 10)
- Dnah12 (dynein, axonemal, heavy chain 12)
- Dnah14 (dynein axonemal heavy chain 14)
- Dnah3 (dynein, axonemal, heavy chain 3)
- Dnah5 (dynein, axonemal, heavy chain 5)
- Dnah7 (dynein, axonemal, heavy chain 7)
- Dnah8 (dynein, axonemal, heavy chain 8)
- Dnal4 (dynein, axonemal, light chain 4)
- Dnhd1 (dynein heavy chain domain 1)
- Dync1h1 (dynein cytoplasmic 1 heavy chain 1)
- Dync2h1 (dynein cytoplasmic 2 heavy chain 1)
- Dynll2 (dynein light chain LC8-type 2)

Genes annotated directly: part of, IEA; IBA (6):
- Dnah1 (dynein, axonemal, heavy chain 1)
- Dnah11 (dynein, axonemal, heavy chain 11)
- Dnah17 (dynein, axonemal, heavy chain 17)
- Dnah2 (dynein, axonemal, heavy chain 2)
- Dnah6 (dynein, axonemal, heavy chain 6)
- Dnah9 (dynein, axonemal, heavy chain 9)

Further genes annotated to more specific terms (31):
Dync1i2, Drc1, Dynlt1, Dctn4, Dynlt3, Dynlt5, Dctn1, Dnai3, Dynlrb1, Odad1, Dync1i1, Dync1li1, Dnaaf19, Dynlrb2, Cfap70, Tpr, Dnai4, Dnai2, Drc2, Snx4, Dync2li1, Dnai1, Dnai7, Dync2i1, Nudcd3,
Dync2i2, Dynlt2b, Dynlt4, Dync1li2, Nme8, Dynlt2
